# ZNF502 (zinc finger protein 502)

Organism: Homo sapiens
Source: ChEA3 tissue library, muscle
Content: genes co-expressed with the factor in samples of this tissue

Co-expressed genes (300):
CEP20, ASNSD1, MRPS10, MED7, FAM114A2, GTPBP8, PTER, MRPL1, NMRK1, DNAJC12, RWDD2B, EBAG9, PSMC2, TTC1, ETFRF1, ARL14EP, COPS4, LYRM2, CCDC25, CCDC126, TMEM126A, RABL3, LACTB2, TIMMDC1, THAP1,
ABRAXAS2, NKAPL, LYRM1, DNAJC19, SMIM20, PLGRKT, URI1, TCEAL1, NDUFS4, UFSP2, RWDD1, ATG5, MOCS2, SNRNP27, COMMD9, ZNF25, RWDD4, PEX12, NDUFAF7, RBM18, MMADHC, OXSM, PRKAG1, MRPS35, FASTKD3,
CHURC1, GIN1, BORCS7, MRPL40, EIF2A, COX16, EMC4, ANXA7, ZNF501, AIMP1, BMI1, HACL1, GON7, CNEP1R1, RNF13, TRMT10C, LMBRD1, BRCC3, ALKBH3, MTERF3, WBP4, MRPL50, CGRRF1, LACTB, SDHD,
MTRES1, NKIRAS1, PPP2R3C, ALKBH8, COMMD3, ZNF32, SIRAL1, ZNF271P, THOC7, FAM174A, OSGEPL1, MRPL33, MRPS17, COA5, EMC2, PYROXD1, MRPS33, CUL2, CAPZA2, ZNF565, HELQ, CATSPERE, IMMP2L, TATDN3, IGBP1,
TAF13, ZCCHC10, C1D, PEX2, PRKRA, HAX1, CCDC43, TOMM7, ZCRB1, SBDS, TRMT61B, NDUFAF4, MCEE, CDC37L1, ZNF658B, RP11-80H18.3, CDADC1, ZCWPW2, MRPL44, COA8, ISCU, CCDC110, NDUFB3, WDR53, HMGCL,
OXR1, BOLA3, PPID, SDHAF3, COQ3, TPRKB, PPP6C, SLC25A46, IFT46, DOK5, ATF1, P2RX6P, IGIP, RNF141, ISCA1, EMC3, MRPL58, GTF3A, RPF2, LAMTOR3, AMZ2, MKKS, ZNF181, MRPS28, TCAIM,
MTIF3, MYNN, SLC25A26, HDDC2, PLEKHF2, SETD9, LIAS, CRADD, EPDR1, PEX3, FMC1, ZNF30, OGFOD1, OSER1, NDUFAF1, CRBN, NUDT12, MRPL11, ZBTB6, MTRF1, DDX59, THNSL1, KBTBD3, TFB2M, ATP5MK,
NDUFA5, MALSU1, SMIM19, ATP23, TMEM186, PABIR1, LIPT1, ARV1, TRMT13, ZNF576, CEBPZOS, NDUFAF2, C2orf69, FARS2, NIF3L1, AKTIP, UTP11, HIKESHI, RIDA, PCGF1, MRPS27, TPMT, TANK, LYPLAL1, CYSTM1,
GTF3C6, DNAJC28, KGD4, MBD4, MRPL45, KLHL27, COA6, SMIM10L1, NDUFC2, RMDN1, MRPL35, PDCL3, NDUFC1, C18ORF21, NEDD1, FIS1, SNAPIN, HSBP1L1, MRPL14, UQCRQ, IER3IP1, MRPL39, MLX, RCHY1, OMA1,
MTM1, RNFT1, SYPL1, AMZ2P1, DHX29, PSMC6, CISD1, ZSCAN26, FBXO45, BRF2, LYSET, FBXO3, HEBP2, TSLIG2, GPN3, FUNDC2, COXFA4, ERMARD, NARS2, EIF2B3, ANGPTL1, LDAF1, TICAM2, NCK1, CHMP2B,
FBXL5, TIGD7, UQCRB, ZNF658, NDUFA12, STRADB, METAP1D, MRPL20, MRPS16, NFU1, TM6SF1, C15orf61, KRCC1, MRPS18C, SDHAF4, OTUD6B, MRPS7, TRMO, RAB10, CHCHD1, TMEM42, MPC2, ACYP2, XTBD1, PCMT1,
TIMM23, TIMM21, APIP, LSMEM1, FBXO6, SDHB, MRPS22, SNAPC5, MED21, NAA38, DHRS7B, VPS29, PEX11A, COPS2, NDUFB5, AKAP7, KRT10-AS1, SMIM30, NDUFB2, RIOX2, MRPL43, COA3, TIMM8B, LTAP1, WSB2
